Organism: Homo sapiens
Source: miEAA, miRTarBase mature

microRNAs (1):
- hsa-miR-335-5p

microRNA set: ANKRD20A11P
